GO term: regulation of convergent extension involved in axis elongation
Species: Danio rerio
Database: Gene Ontology annotations
Description: Any process that modulates the frequency, rate or extent of convergent extension involved in axis elongation.
Identifier: GO:1901232
Parent terms: is a regulation of developmental growth; is a regulation of morphogenesis of an epithelium
Regulates: regulates convergent extension involved in axis elongation
Aspect: biological process
Evidence codes: IGI genetic interaction; IMP mutant phenotype

Genes annotated directly (2):
- plcd4a (phospholipase C, delta 4a): acts upstream of or within, IGI with sec14l8 PMID:28463110
- sec14l8 (SEC14-like lipid binding 8): acts upstream of or within, IGI with plcd4a PMID:28463110; IMP PMID:28463110
